Organism: Homo sapiens
Source: Enrichr library Rummagene transcription factors
Set type: gene sets mined from supplementary tables of open-access papers
Resource: https://rummagene.com/

Genes (14):
CLMP, CTPS1, FICD, HECTD4, ISCU, JAM3, KDM1A, LDB3, PPP2R3A, SENP1, STX12, TENT5B, WDTC1, ZBTB44

Gene set: PMC4348661-srep08748-s1.pdf-166-SCMH1 SCMH1
Study: PMC4348661
